Organism: Gallus gallus
Source: Gene Ontology annotations
Aspect: cellular component
Evidence codes: IEA electronic annotation

Genes annotated directly (3):
- CASP2 (caspase 2): part of, IEA
- CRADD (CASP2 and RIPK1 domain containing adaptor with death domain): part of, IEA
- LRRC27 (leucine rich repeat containing 27): part of, IEA

Further genes annotated to more specific terms (60):
A0A8V0XF68, A0A8V0XZ67, A0A8V0ZGA5, A0A8V1A741, ADRM1, CAPN2, CASP8, CFLAR, ESPL1, FADD, HTRA2, IMMP2L, LOC100858626, PAAF1, PIGK, PIGS, PIGT, PIGU, PMPCA, PMPCB, PRICKLE1, PSMA1, PSMA2, PSMA3, PSMA5,
PSMA6, PSMA7, PSMB1, PSMB2, PSMB3, PSMB4, PSMB5, PSMB7, PSMC1, PSMC5, PSMC6, PSMD1, PSMD10, PSMD11, PSMD12, PSMD13, PSMD14, PSMD2, PSMD3, PSMD4, PSMD5, PSMD6, PSMD7, PSMD8, PSMD9,
PSME1, PSME3, SEC11A, SEC11C, SHFM1, SPCS3, UBQLN4, UBR1, UQCRC1, ZFAND2A

GO term: endopeptidase complex
A protein complex which is capable of endopeptidase activity.
Identifier: GO:1905369
Parent terms: is a peptidase complex
Child terms with annotated genes: proteasome complex (40); caspase complex (9); mitochondrial processing peptidase complex (3); serine-type endopeptidase complex (7); separase-securin complex (1)
